Transcription factor: MEOX2 (mesenchyme homeobox 2)
Species: Homo sapiens
Database: ChEA3 tissue library, osteoblast
Content: genes co-expressed with the factor in samples of this tissue

Co-expressed genes (300):
DSC2, ACAN, LIN7A, ARHGAP6, NPY2R, TSHR, AGMO, EPS8, FAM27D1, IPCEF1, SCUBE2, IL17D, CORIN, ADRA2A, AK2P2, TRIB2, OR10AB1P, ART1, VSNL1, BUD13P1, RXFP2, EXTL2P1, RP11-430A19.2, ANGPTL7, CYP4F27P,
RP11-535I24.2, CIDEC, RP11-475C16.1, NCBP2L, CTD-2647E9.1, CCDC170, TMEM196, SSTR5, ACKR1, CDH20, FMO1, LAMA2, STEAP4, CA4, CADM3, AC226119.4, CHRM3, RARRES2P2, JAZF1, CLEC3B, DAAM2, CHRDL2, CTXN3, TSPAN8, ALDH1A2,
CCL13, EXOC5P1, OR7E87P, RP11-18M17.1, SCARA5, MMP13, NEBL, MTND5P32, ITGA9, AC006335.2, RP11-529I21.2, LYVE1, RP11-350D17.3, MDGA2, ATP2B2, KRT223P, DSC3, ST13P12, FABP4, FOXO1, GPM6B, SLC16A12, LINGO1, PPP1R1C, ANGPT1,
AKAP6, CPM, PCDH20, RPS7P8, SLPI, TIMP4, FEZ2, PPIAP25, FMO2, MRPS21P3, PDE3A, TRPC6, APOC4-APOC2, TNMD, PDGFD, NEDD9, NR2F1, RP11-241I20.4, HAND2, SLCO1C1, RP11-153M7.1, PDGFRL, PTGER2, MTMR10, KRTAP6-1,
MMP7, PTX3, RERG, RP11-255I10.1, NEFL, VDAC1P5, TPM3P8, HMGB1P11, HOXA13, SNX18P27, GSTO3P, RBM46, HEYL, SLCO6A1, RP11-566F5.1, RAD51AP2, HNRNPA1P30, RP11-451M19.2, METTL21C, RP11-467L19.8, RPS23P2, CCDC192, CCND3P1, RP3-435K13.1, C6,
CILP2, ADAMTSL2, AC008155.2, HS3ST4, RP11-293D9.2, THBS4, OCA2, FANCD2P2, U82695.5, RP3-514P16.1, ZNF402P, ATP4B, RP11-1H15.1, SERPINF1, RP11-483K5.2, MMP26, RP11-236F9.2, C11orf86, AGTR1, RP11-514O12.4, RP11-305M3.2, OFD1P2Y, RPL7AP31, LSP1, IMPA2,
HSPA2, CMTM8, OR5P4P, RPL19P13, SLC7A10, ABCB11, AKR1C8, RP11-12M9.3, PRAC1, CPEB3, CERS6, C3orf70, KDR, FKBP5, C5orf58, CTDSPL, SEMA3E, CTD-3107M8.2, POPDC1, VN1R5, YAP1P1, RP11-356C4.6, GPR88, SCRG1, RP11-144C15.2,
WFDC1, RP1-309K20.6, CSRNP3, PCDHB5, EIF4A2P1, CYP4F62P, PTPRD, RP11-130L8.3, HMGN2P19, AXIN2, RP11-95M15.2, SCP2D1, COL8A1, SCMH1, FGD4, CLEC14A, CYTH3, REM1, THRB, PTGFR, GRM4, LRRTM3, AC066615.1, TMEM204, CFHR1,
FSTL5, KCNMB1, TRAV39, MYH11, RP11-159H20.3, GCLC, CTAG1A, RP11-557J10.3, FREM3, CAB39L, NAAA, AKR1C3, FSIP1, STON1, MYL3, FKBP4P1, CRIP1, ENTPD1, MME, CRYAB, PPM1L, TSPAN18, GS1-124K5.9, IL2RA, CBR4,
NXPE2P1, CH17-296N19.1, RP11-386G11.11, CA8, NUCB2, CDKN1C, RP11-540D14.8, EEF1B2P3, CCDC85A, SPRY4, CTD-2518G19.1, PRG4, TAS2R2, CILP, HINT1P1, ASNSP3, AC008280.1, MRO, ADRA2C, RHOXF1, DCAF12L2, CHI3L1, STK32B, IL1R2, PCDHGA3,
SLC44A1, MORF4L1P5, SYN2, PMP22, AC068044.1, PRKD1, TNNI3K, DUSP8P2, FAR2P1, KCNE3, GUCY1A2, KCNK1, SEL1L2, FMO4, SLC30A3, ALPL, PLPPR4, CALCOCO2, RPE65, AK5, SULT1E1, DAP3P1, RP11-136F16.2, HTR1B, EFNB2,
SETP12, GSTM4, CCL19, MYOCD, ROR2, RP11-359E7.3, HOXD1, RPL5P22, ENPEP, RP11-574E24.3, S100P, AC007560.1, PCDHGB6, C8orf89, NRADDP, RNF148, ANKRD20A17P, ABCG8, HOXD4, FAAHP1, HRH1, MTND2P40, DENND10P1, RP11-609L3.2, ANKRD26P4
